Traumatic Brain Injury
Homo sapiens, miEAA, HMDD precursor

microRNAs (23):
hsa-let-7i, hsa-mir-107, hsa-mir-126, hsa-mir-135b, hsa-mir-142, hsa-mir-150, hsa-mir-155, hsa-mir-191, hsa-mir-21, hsa-mir-223, hsa-mir-23a, hsa-mir-27b, hsa-mir-300, hsa-mir-30e, hsa-mir-3195, hsa-mir-328, hsa-mir-3610, hsa-mir-3945, hsa-mir-423, hsa-mir-450a-1, hsa-mir-499a, hsa-mir-598, hsa-mir-93
